# Marfan syndrome

Organism: Homo sapiens
Source: Enrichr library Rare Diseases GeneRIF Gene Lists
Set type: genes associated with a disease
Resource: https://www.ncbi.nlm.nih.gov/gene/about-generif

Genes (69):
TGFBR2, NPR2, ELN, LRPAP1, NOS2, VKORC1, MTHFR, THSD4, LTBP2, FBN3, PAFAH1B1, ACTA2, SMAD2, NOTCH3, TGFB3, COL5A2, AGT, LTBP1, FBN2, SP1, MTRR, CYP2C9, NOTCH1, IL17A, NEUROD1,
MMP2, FLNA, MSTN, CYP1B1, ARRB2, COL8A2, SERPINE1, STAT3, TGFBR1, LOXL1, SMAD3, TGFB1, MTR, MED12, NFIX, FBN1, SMAD4, ADAMTS1, FN1, MYLK, HMGA2, TGFB2, MAT2A, LRP1, SKI,
IL12RB1, YWHAE, CCL11, GATA5, COL3A1, CAPN2, BGN, UPF3B, CCN3, TGFBR3, LOX, SMS, CBS, PTPN11, ACE, ZDHHC9, HEY2, ADAMTSL4, MFAP5
